Organism: Homo sapiens
Source: ChEA3 tissue library, lymphatic
Content: genes co-expressed with the factor in samples of this tissue

Co-expressed genes (300):
ZNF234, NFX1, KDM4C, NCOR1, NUP88, ZFP82, ZNF233, ZNF621, BPTF, FUBP1, TUT4, SNAPC3, TSLIG2, ZNF225, ZNF226, NEMP2, MED17, CCDC141, TRMT2B, AMN1, RBM41, ZNF227, ANKRD44, ZNF135, ZNF136,
TCEANC2, RABEP1, ATF7IP, TMEM131L, SPG11, TRANK1, TCEANC, ZNF7, UBR2, CHD6, HHAT, ARID1A, THRAP3, SECISBP2, SMARCC2, ZNF236, ZNF714, ANKHD1, HECTD4, RAD52, GNL3L, TRIM38, GVINP1, XRN1, RHBDD1,
TRAF3IP2, MBD5, SLC2A11, LNPEP, ZFP30, MYCBP2, SP110, SUPT20H, CNTRL, INTS4, ZNF586, PHC3, ZNF737, ZNF407, LA16C-431H6.6, NCOA3, ZNF780A, SMG1, ZNF530, DDX6, ZNF555, PRRC2C, RSBN1, ZNF708, UPF2,
CTB-133G6.1, PTCD3, BOD1L1, SLC4A1AP, FAM13B, ACOXL, GS1-124K5.2, EMSY, SART3, USP45, CTD-2369P2.10, KCNH8, ZFP37, ZSCAN29, CTD-2245F17.3, ZSCAN12, PTPRO, HTN3, ZNF101, BRD10, ZSCAN30, NRIP2, ZFYVE26, ALG11, CHD7,
CHD8, MARF1, INPP5D, KANSL1, NSMAF, RHD, ZNF836, VWA8, LEMD3, ZNF654, VPS13B, UBAP1L, COL28A1, PHF12, KCNRG, ZNF782, ZNF790, RBBP5, ZNF134, ZNF250, ZNF527, ZNF252P, AP4E1, ESCO1, AFF3,
TRIM34, ASH1L, TSSK4, TMEM131, ZBTB14, RUNDC1, NME6, ZNF585A, ZNF493, CENPC, LPAR5, KMT2A, DNAJC16, ZNF559, DYM, AMPD3, TFAP4, ZNF506, TDP1, RTTN, ZNF573, KDM5A, LIX1L, FAM221A, SNIP1,
ATP7A, ZNF544, RP11-286N22.8, EFHB, AQP11, SYNRG, LDB1, ZNF568, IFNLR1, ZNF551, BTBD18, ZNF253, SCAPER, ABHD18, C4orf36, CHD2, ZNF143, ZNF567, ZNF274, CEP63, MED1, LYRM7, PTPRC, ZBTB24, SIN3A,
RNF169, TTYH1, PDK1, CYSLTR1, RESF1, PPP1R3F, SIDT1, ZNF283, PDE6B, VCPIP1, TNRC6B, ITPR1, HPS4, ITSN2, ZNF875, RFT1, LINC02898, ZNF780B, CEP290, USP34, DOCK11, MISO1, ZNF569, PHIP, ZNF570,
DENND4A, DOP1A, DMXL1, TYW5, WDFY2, ZNF626, MFSD6, SCO1, TERF2, HACE1, ZNF791, CATSPER2, S100PBP, GOLGA2P5, RFX7, ZNF346, KRT18P57, FBXO38, ATP9B, AP3B1, PCYT1B, TSEN2, LRCH3, RP11-762I7.5, CDK12,
PPM1K, CCDC154, SCAF11, ZNF141, STAG1, SIK3, SPIN2A, TMCO6, KATNAL2, FNDC9, UBR4, ZNF507, ZNF107, UBR1, BBS9, CEP43, IL16, ZNF776, ZNF880, CSNK1G3, RP11-950K24.2, MAP3K9, DOCK10, JAKMIP2, NSD1,
BLOC1S6, ZNF439, ZNF33A, DEPDC5, TOGARAM1, ZNF222, PROX2, NSUN4, PMF1-BGLAP, SYT5, RP11-102M11.1, PHF3, LRRC56, SP100, MRE11, CNOT1, RP11-12J10.3, ELMO1, ECD, PARP6, WDR19, ZNF202, POLR3D, ZNF585B, LPIN1,
MDN1, RYKP1, SP4, TARS3, ZFAND4, CMSS1, RP11-468E2.4, MIOS, ZKSCAN3, CCNL2P1, ZNF398, ZNF671, DCAF10, TRPM7, TIMM10B, ZNF418, ZDHHC4P1, EPB41, PRR14L, INTS9, THOC5, TBC1D5, KAT6A, ZNF207, DOCK8

Transcription factor: ZNF852 (zinc finger protein 852)
